glomerulosclerosis
Mus musculus, Rat Genome Database disease ontology annotations

A glomerulonephritis that is characterized by hardening of the glomerulus in the kidney.

Identifier: DOID:0050851
Parent terms: is a renal fibrosis; is a glomerulonephritis
Child terms with annotated genes: focal segmental glomerulosclerosis (120)
Evidence codes: IDA direct assay; IEP expression pattern; IMP mutant phenotype; ISO sequence orthology

Genes annotated directly (24):
- Ace (angiotensin I converting enzyme): treatment, ISO PMID:21718676
- Ager (advanced glycosylation end product-specific receptor): IMP PMID:23046363 | treatment, IDA PMID:20554645
- Agtr1a (angiotensin II receptor, type 1a): ISO PMID:12495295
- Agtr2 (angiotensin II receptor, type 2): IMP PMID:20631980; ISO PMID:12495295; ISO PMID:20042458
- Apoe (apolipoprotein E): ISO PMID:21907828; ISO PMID:22207560
- Esr2 (estrogen receptor 2 (beta)): susceptibility, IEP PMID:12000739
- Fbn1 (fibrillin 1): IMP PMID:16380460
- Hbegf (heparin-binding EGF-like growth factor): induces, ISO PMID:16107576
- Il1b (interleukin 1 beta): ISO PMID:19948880
- Mmp1a (matrix metallopeptidase 1a (interstitial collagenase)): ISO PMID:20406136; ISO PMID:21275176
- Mmp1b (matrix metallopeptidase 1b (interstitial collagenase)): ISO PMID:20406136; ISO PMID:21275176
- Mmp9 (matrix metallopeptidase 9): ISO PMID:20406136; ISO PMID:9300240
- Nphs1 (nephrosis 1, nephrin): treatment, IEP PMID:22125642
- Pla2g7 (phospholipase A2, group VII (platelet-activating factor acetylhydrolase, plasma)): ISO PMID:16213192
- Plekha7 (pleckstrin homology domain containing A7): ISO PMID:25136115 | ameliorates, ISO PMID:25136115
- Pparg (peroxisome proliferator activated receptor gamma): treatment, ISO PMID:11318962
- Rgs2 (regulator of G-protein signaling 2): susceptibility, ISO PMID:26606876
- Rnls (renalase, FAD-dependent amine oxidase): ISO PMID:24022426
- Serpine1 (serine (or cysteine) peptidase inhibitor, clade E, member 1): ISO PMID:27129290 | treatment, ISO PMID:26999660
- Shc1 (src homology 2 domain-containing transforming protein C1): ameliorates, ISO PMID:27270176
- Slc2a1 (solute carrier family 2 (facilitated glucose transporter), member 1): IEP PMID:19918242
- Spp1 (secreted phosphoprotein 1): ISO PMID:12675855
- Synpo (synaptopodin): treatment, IEP PMID:22125642
- Tnfrsf1b (tumor necrosis factor receptor superfamily, member 1b): IMP PMID:23389459

Further genes annotated to more specific terms (109):
Nup93 Reg1 Podxl Nup107 Ccn2 Nos2 Tgfb1 Anln Actr3 Cd2ap Col4a1 Stat3 Havcr1 Edn1 Shh Tnf Avil Crb2 Mmp2 Lmx1b Inpp5e Myh10 Lpl Cep120 Inf2
Nphs2 Myh9 Tnfrsf1a Ppp3cb Vwf Col4a5 Trpc6 Coq8b Fn1 Rap1gap Cat Eya1 Gnaq Xpo5 Ace2 Cfi Pmm2 Wt1 Nphp1 Ren1 Pkd1 Tnfaip2 Bbs2 Trim8 Med28
Scarb2 Agt Dgke Slc26a3 Zmpste24 Casp9 Coq2 Bdkrb1 Rpgrip1l Bbs7 Anxa5 Pcna Hr Arhgap24 Tmem63c Cfb Lamb2 Umod Mir193a Tctn2 Actn4 Srgap1 Myo9a C3 Ddx41
Nphp4 Itgb4 Jag1 Mpv17 Cubn Acta2 Itgb3 Myo1e Ren2 Vldlr Cmas Col4a4 Lipc Cplane1 mt-Ty Nr3c1 Ccl3 Sgpl1 Hspb1 Cfh Hadhb Cep290 Fat1 Pax2 Sdccag8
mt-Tl1 Ppp3ca Nup205 Pias1 Ccl11 Pdss2 Plce1 Angpt2 Smarcal1
